GO0048617 embryonic foregut morphogenesis
Mus musculus, miEAA, miRWalk GO mature

microRNAs (17):
- mmu-miR-9-5p
- mmu-miR-23b-3p
- mmu-miR-136-5p
- mmu-miR-425-5p
- mmu-miR-24-3p
- mmu-miR-140-5p
- mmu-miR-17-5p
- mmu-miR-503-5p
- mmu-miR-324-3p
- mmu-miR-18a-5p
- mmu-miR-455-3p
- mmu-miR-200a-3p
- mmu-let-7b-5p
- mmu-miR-1a-3p
- mmu-miR-7b-5p
- mmu-miR-27b-3p
- mmu-miR-15a-5p
